Organism: Homo sapiens
Source: miEAA, GO Annotations indirect mature

microRNAs (37):
hsa-miR-1228-3p, hsa-miR-5693, hsa-miR-6829-3p, hsa-miR-6783-3p, hsa-miR-6722-5p, hsa-miR-4722-3p, hsa-miR-7977, hsa-miR-4485-5p, hsa-miR-23a-5p, hsa-miR-6747-3p, hsa-miR-377-3p, hsa-miR-342-3p, hsa-miR-660-3p, hsa-miR-24-3p, hsa-miR-23b-5p, hsa-miR-1307-3p, hsa-miR-6741-3p, hsa-miR-3929, hsa-miR-6742-3p, hsa-miR-1281, hsa-miR-6727-3p, hsa-miR-6890-3p, hsa-miR-485-5p, hsa-miR-1304-3p, hsa-miR-939-3p,
hsa-miR-4284, hsa-miR-6884-5p, hsa-miR-383-3p, hsa-miR-4638-5p, hsa-miR-2276-3p, hsa-miR-1976, hsa-miR-4279, hsa-miR-1343-3p, hsa-miR-6852-5p, hsa-miR-4478, hsa-miR-6791-3p, hsa-miR-891a-3p

microRNA set: single-strand break-containing DNA binding (GO:1990165)
